Organism: Homo sapiens
Source: Harmonizome dataset Klijn et al., Nat. Biotechnol., 2015 Cell Line Gene Mutation Profiles
Set type: cell line
Association: gene-cell line associations by mutation of gene in cell line
Measurement: single nucleotide polymorphism by microarray

Genes (386):
ACACA, ACAD10, ADAM32, ADGRB3, ADGRL1, ADGRL3, AFMID, AGL, AGMO, AKAP8, ALG14, ALG5, ALMS1, AMER1, ANKFY1, ANKRD46, ANKS1A, AP4S1, APLP1, AQR, ARF3, ARHGAP23, ARHGAP29, ARHGAP5, ARHGEF11,
ARHGEF12, ARHGEF4, ARID1A, ARID1B, ARMC9, ARMCX3, ARRB2, ASCC2, ASPSCR1, ATG2A, ATP1A1, ATP6V1C1, ATP8A1, AUTS2, BAP1, BAZ1A, BLTP3A, BORCS5, C19orf47, CAB39L, CABIN1, CACNA1B, CADM2, CADM4, CADPS2,
CAMKK2, CAPN2, CAPZB, CARD19, CARINH, CBLB, CC2D1B, CC2D2A, CCDC174, CCKBR, CCPG1, CCZ1B, CDC45, CDH11, CDH15, CDH24, CDK8, CECR2, CELSR2, CEP295, CHD1, CHD7, CHUK, CIAO1, CLDN12,
CLGN, CLHC1, CMKLR2, CNOT10, CNTNAP5, COL1A1, CREBBP, CRHR1, CTBP1, CTIF, CTNNA2, CTNND2, CUL1, CUL7, CYP39A1, DAAM1, DAPK3, DCAF11, DDR1, DGCR8, DHX35, DICER1, DIDO1, DIP2B, DISP3,
DMD, DMXL1, DNAJC10, DNHD1, DOCK10, DOCK7, DOP1A, DPP6, DPP7, DPP8, DRGX, DSP, DUSP23, DYNC1H1, DYNC1LI1, DYSF, EIF2AK4, ELAC1, ELL, EME1, ERF, EXD2, FAM111B, FAM120B, FARSB,
FBXW9, FIGNL1, FMNL2, FNDC3A, FOXP1, FRAS1, GALNT1, GAS2L3, GEMIN5, GNL2, GPR158, GPRC5B, GPRIN1, GRK5, GSTT1, GTF2F1, GTF3C5, GTSE1, HAGH, HAUS5, HBP1, HELQ, HERC5, HMGCL, HMOX2,
HOXC10, HSPG2, HUNK, IFT38, INTS3, INTS7, IPO11, IRF1, JAG1, JAKMIP1, JRK, KCNB2, KCNC1, KDM2B, KDM3B, KDM4C, KHK, KIAA0586, KIF13B, KIF14, KIF19, KIF3B, KMT2A, KNTC1, KRIT1,
LARP6, LHX2, LIMD1, LRBA, LRP6, LRRC26, LRRC8A, LRRN3, LUC7L, MAGI3, MAN2B1, MANEAL, MAP1S, MAP2, MAP7D1, MAPK11, MCM3, MCM9, MED13, METTL16, MGAT3, MGAT5B, MICOS13, MOB3B, MON2,
MPST, MRE11, MRPL37, MRTFA, MTCL2, MUTYH, MYO9A, MYT1, NAA15, NAGA, NAMPT, NAPG, NBEAL1, NCKAP5L, NCOA3, NCOR2, NEK9, NELFE, NFATC3, NGEF, NISCH, NKAIN2, NOL4, NQO2, NRXN1,
NUMBL, OCIAD2, OCRL, OSBP2, PALB2, PC, PCBP3, PCDHA2, PGAP6, PHF2, PHLPP2, PIAS3, PIGG, PITPNM1, PLA2G4F, PLA2G7, PLEKHM2, POGZ, POLE, POLL, POMT1, PPP1R15A, PPP6R1, PRDX1, PRKDC,
QRFPR, RABEP1, RAP1A, RBFOX1, RBM26, RC3H2, RETSAT, REXO1, REXO2, RGS3, RIBC2, RIF1, RIMS2, RIPK1, RNMT, ROCK1, RPL18, RPUSD1, RWDD2B, SAV1, SCN3A, SDR42E1, SEC16A, SEC31A, SEMA3A,
SEMA5B, SENP7, SERPINH1, SETD1A, SETD2, SETD3, SEZ6, SFI1, SLC22A15, SLC24A5, SLC30A7, SLC35A3, SLC35D3, SLC4A11, SLC8A1, SLC9A8, SMPD2, SNAP25, SNX19, SPAG5, SPIN4, SPINT1, SRCAP, SRCIN1, SRRM4,
ST6GALNAC6, STON2, SUCLG1, SYMPK, SYNE2, SYNM, SYT2, SYT5, TAB1, TACC3, TAF1A, TAF1C, TAF3, TAOK3, TASOR2, TBC1D9, TCP10L, TDP1, TENM3, TEX15, TFR2, TIPARP, TLN1, TMEM106C, TMEM108,
TMEM151A, TMEM214, TMEM222, TNRC6B, TNS3, TOGARAM1, TP53, TPM1, TRIM71, TRIO, TRIP11, TRMT1, TSC22D1, TSFM, TTC28, TTC7A, TTI1, TTLL1, TTLL5, TWF2, UBQLN4, UFL1, UNC13B, UNC80, URB1,
USF2, USP20, VARS1, VLDLR, VPS13B, VWA5B2, WDR7, WNK2, WNT6, WTAP, ZBED4, ZC3H13, ZC3H14, ZC3H4, ZFP36L2, ZFP64, ZFYVE1, ZHX3, ZNF101, ZNF213, ZNF217, ZNF264, ZNF286B, ZNF33A, ZNF343,
ZNF415, ZNF444, ZNF467, ZNF501, ZNF583, ZNF616, ZNF629, ZNF74, ZNF804A, ZNF839, ZNHIT6

Gene list: NCI-H2106
disease: large cell neuro- endocrine carcinoma (lung primary) (Cell Line Ontology, CLO_0008050)
